positive regulation of fibroblast chemotaxis
Rattus norvegicus, Gene Ontology annotations

Any process that activates or increases the frequency, rate or extent of fibroblast chemotaxis.

Identifier: GO:1905212
Synonyms: up regulation of fibroblast chemotaxis; up-regulation of fibroblast chemotaxis; upregulation of fibroblast chemotaxis
Parent terms: is a positive regulation of cell migration; is a positive regulation of chemotaxis; is a regulation of fibroblast chemotaxis
Regulates: positively regulates fibroblast chemotaxis
Aspect: biological process
Evidence codes: IMP mutant phenotype

Genes annotated directly (1):
- Mir223 (microRNA 223): involved in, IMP PMID:29689569
